Organism: Candida albicans SC5314
Source: Candida Genome Database phenotype annotations

Genes whose perturbation gives this phenotype (4):
- NRG1 (Nrg1p): null, homozygous diploid, classical genetics, solid Staib agar, mutant forms chlamydospores under conditions where C. dubliniensis normally forms chlamydospores and PMID:15659176
- CDC10 (septin): null, homozygous diploid, classical genetics, abnormal chlamydospore morphology: septum is lacking at suspensor cell-chlamydospore junction; ectop PMID:16002645
- CLA4 (serine/threonine protein kinase): null, homozygous diploid, classical genetics, bulged suspensor cells and truncated or highly branched filaments PMID:16002645
- CDC11 (septin): null, homozygous diploid, classical genetics, abnormal chlamydospore morphology: septum is lacking at suspensor cell-chlamydospore junction; ectop PMID:16002645

Phenotype: chlamydospore formation: abnormal
Formation of chlamydospores, which are large, asexual, one-celled spores with a thickened, refractile cell wall that are borne on the ends of suspensor cells attached to hyphae or pseudohyphae.
